Disease: Hypomyelination with Brainstem and Spinal Cord Involvement and Leg Spasticity
Species: Homo sapiens
Database: Rat Genome Database disease ontology annotations
Identifier: DOID:9006484
Synonyms: ASPARTYL-tRNA SYNTHETASE DEFICIENCY; HBSL; HYPOMYELINATION WITH BRAIN STEM AND SPINAL CORD INVOLVEMENT AND LEG SPASTICITY
Parent terms: is a paraplegia; is a Leukoencephalopathies; is a Hereditary Central Nervous System Demyelinating Diseases
Evidence codes: IAGP association of genotype and phenotype

Genes annotated directly (1):
- DARS1 (aspartyl-tRNA synthetase 1): IAGP from ClinVar; IAGP from OMIM; IAGP from ClinVar PMID:23643384; 2 more
